NagQ iModulon
Pseudomonas aeruginosa PAO1, iModulonDB, dataset precise411

Regulator: NagQ or GbuR
Function: N-acetylglucosamine catabolism
Category: Carbon Source Utilization
Overlap with the known regulon: precision 35%, recall 75%
Method: independent component analysis of an RNA expression compendium
Expression variance explained: 0.16%

Member genes:
- PA1418: sodium:solute symport protein [Amino acid transport and metabolism]
- gbuA (PA1421): guanidinobutyrase [Amino acid transport and metabolism]
- PA2252: AGCS sodium/alanine/glycine symporter [Amino acid transport and metabolism]
- PA3757: transcriptional regulator [Transcription]
- PA3758: N-acetylglucosamine-6-phosphate deacetylase [Carbohydrate transport and metabolism]
- PA3759: aminotransferase [Cell wall/membrane/envelope biogenesis]
- PA3760: N-acetyl-D-glucosamine phosphotransferase system transporter [Carbohydrate transport and metabolism]
- PA3761: N-acetyl-D-glucosamine phosphotransferase system transporter [Carbohydrate transport and metabolism]
- PA4975: NAD(P)H quinone oxidoreductase [Function unknown]
- aruH (PA4976): arginine:pyruvate transaminase AruH [Amino acid transport and metabolism]
- aruI (PA4977): hypothetical protein [Amino acid transport and metabolism]
- PA4978: hypothetical protein [Energy production and conversion]
- PA4979: acyl-CoA dehydrogenase [Lipid transport and metabolism]
- PA4980: enoyl-CoA hydratase [Lipid transport and metabolism]
- PA4981: amino acid permease [Amino acid transport and metabolism]
- PA4982: two-component sensor [Signal transduction mechanisms]
- PA4983: two-component response regulator [Signal transduction mechanisms]
